acylglycerol catabolic process
Homo sapiens, Gene Ontology annotations

The chemical reactions and pathways resulting in the breakdown of acylglycerol, any mono-, di- or triester of glycerol with (one or more) fatty acids.

Identifier: GO:0046464
Synonyms: acylglycerol breakdown; acylglycerol catabolism; acylglycerol degradation
Parent terms: is a acylglycerol metabolic process; is a neutral lipid catabolic process; is a glycerolipid catabolic process
Child terms with annotated genes: triglyceride catabolic process (28); diacylglycerol catabolic process (7); monoacylglycerol catabolic process (7)
Aspect: biological process
Evidence codes: IBA biological aspect of ancestor; IDA direct assay; IEA electronic annotation; ISS sequence or structural similarity

Genes annotated directly (5):
- ABHD12 (abhydrolase domain containing 12, lysophospholipase): involved in, IDA PMID:22969151; IEA
- ABHD2 (abhydrolase domain containing 2, acylglycerol lipase): involved in, IDA PMID:26989199; IBA
- ABHD6 (abhydrolase domain containing 6, acylglycerol lipase): involved in, IDA PMID:22969151; IBA; IEA
- LYPLA2 (lysophospholipase 2): involved in, IDA PMID:25301951
- MGLL (monoglyceride lipase): involved in, IDA PMID:22969151; ISS; IEA

Further genes annotated to more specific terms (36):
FABP4, FABP9, PNLIPRP3, AADAC, LIPE, DAGLB, APOA2, APOA5, FABP7, PNPLA3, PNPLA2, PNPLA5, CPS1, APOC3, FAAH, LIPC, GPIHBP1, PNLIP, DGKD, PLB1, PNLIPRP2, PNPLA4, ABHD16A, LPL, FABP1,
FABP5, PNLIPRP1, FABP2, FABP12, ABHD12B, DAGLA, PNPLA1, FABP3, ABHD16B, FABP6, LIPG
